# D-glucose binding

Organism: Candida albicans SC5314
Source: Gene Ontology annotations
Aspect: molecular function
Evidence codes: IEA electronic annotation

Binding to D-enantiomers of glucose.

Genes annotated directly: enables, IEA (4):
- GLK1 (glucokinase)
- GLK4 (Glk4p)
- HXK1 (hexokinase 1)
- HXK2 (hexokinase 2)

Identifier: GO:0005536
Parent terms: is a monosaccharide binding
